# Pc late, Brain

Organism: Mus musculus
Source: singleCellBase
Tissue: Brain

Markers, PMID 31341285 (2):
Calb1, Foxp2

Papers: Resolving medulloblastoma cellular architecture by single-cell genomics
